Organism: Homo sapiens
Source: miEAA, NPInter precursor

microRNAs (2):
hsa-mir-32, hsa-mir-6807

microRNA set: LAMB2
